anterior cardinal vein
Danio rerio, Alliance of Genome Resources curated wild-type expression

Vein that joins with the posterior cardinal vein to form the common cardinal vein.  The anterior cardinal vein (ACV) connects to the primordial hindbrain channel at early stages. At later stages the posterior cerebral vein (PCeV) and the pectoral vein (PV) drain into ACV.  The rostral portion of the ACV connects to the primary head sinus (PHS) at 2.5dpf, the PHS is sometimes considered an extension of the ACV.

Identifier: ZFA:0000423
Synonyms: ACV; rostral cardinal vein
Parent terms: is a vein; part of cardinal system
Aspect: zebrafish anatomy

Genes expressed here (4):
- cdh5 (cadherin 5): (Hatching:Long-pec, RNA in situ) PMID:20549745; (Pharyngula:Prim-15, RNA in situ) PMID:17531218; 1 more
- tie1 (tyrosine kinase with immunoglobulin-like and EGF-like domains 1): (Pharyngula:Prim-5, RNA in situ) PMID:9603430
- lrp1aa (low density lipoprotein receptor-related protein 1Aa): (Pharyngula:Prim-25, RNA in situ) PMID:22777006
- tek (TEK tyrosine kinase, endothelial): (Pharyngula:Prim-5, RNA in situ) PMID:9603430
